Organism: Mus musculus
Source: miEAA, miRWalk GO mature

microRNAs (3):
- mmu-miR-26a-5p
- mmu-miR-34b-5p
- mmu-miR-425-5p

microRNA set: GO0019855 calcium channel inhibitor activity
